# lobula columnar neuron ChaLcnnew1

Organism: Drosophila melanogaster
Source: Alliance of Genome Resources curated wild-type expression

Lobula columnar neuron that arborizes in lobula layers 3, 4, 5 and 6 and extends its processes to the central brain. It is a cholinergic neuron (Varija Raghu et al., 2011).

Genes expressed here (1):
- ChAT (Choline acetyltransferase): (adult stage, in situ reporter) PMID:21120933

Identifier: FBbt:00110086
Synonyms: ChaLcnnew1
Parent terms: is a lobula columnar neuron; is a adult cholinergic neuron
